histone H3K56ac reader activity
Saccharomyces cerevisiae S288C, Gene Ontology annotations

A histone reader that recognizes a histone H3 acetylated at lysine 56.

Identifier: GO:0140129
Parent terms: is a histone H3 reader activity
Aspect: molecular function
Evidence codes: IDA direct assay

Genes annotated directly (2):
- BDF2 (Bdf2p): enables, IDA PMID:20126658
- GCN5 (histone acetyltransferase GCN5): enables, IDA PMID:20126658
